Osteosclerosis
Homo sapiens, Harmonizome dataset DISEASES Text-mining Gene-Disease Association Evidence Scores 2025

A bone remodeling disease that results_in abnormal elevated bone density or mass. (Human Disease Ontology, DOID_4254)

Set type: disease
Association: gene-disease associations from automated text-mining of biomedical literature
Measurement: association by text-mining

Genes (730):
CLCN7, TNFSF11, TCIRG1, OSTM1, CTSK, ACP5, NFATC1, TNFRSF11B, LEMD3, DCSTAMP, SNX10, PLEKHM1, CA2, SOST, BGLAP, CSF1, TNFRSF11A, SP7, RUNX2, FOS, TRAF6, OSCAR, ANKH, LRP5, PTH,
CSF1R, FERMT3, FAM20C, ATP6V0D2, TYROBP, TGFB1, IBSP, SRC, OCSTAMP, SPP1, CALCR, AMER1, DNAH8, FCER1G, DKK1, BMP2, LRRK1, CLCN5, SLC4A2, SPI1, COL1A1, TNF, DMP1, MITF, ATP4A,
ATP12A, CLCN4, ALPL, IL1B, CLCN3, CTNNB1, IKBKG, CD1E, CLCN6, FGF23, CD1A, SLC29A3, CD1B, PTHLH, PHEX, ATP6V0A4, IL6, MMP9, ATP6V1B1, IL1A, CD1C, PTH1R, MEPE, AKT1, JUN,
JAK2, NFKBIA, MMP13, IL34, CD1D, COL1A2, ITGB3, CD68, CD34, ACAN, GAPDH, TREM2, CLCN1, IFNG, PTK2B, IGF1, LRP6, SPARC, ITGAM, FAM20B, FOSL1, NFKB1, SIRPB1, IL11, NFKB2,
ACTB, PTPRC, ITGAV, RELB, SOX9, HIVEP3, KIT, CALR, ATP6V0A2, IHH, CXCL12, THPO, TLN1, BMP4, WNT10B, CHUK, MSX2, SYK, FAM20A, VAV3, BMP7, ENPP1, PLCG2, CBL, COL2A1,
RELA, SEMA4D, TLN2, ATP6AP1, CSF2, CSK, SIGLEC15, WNT16, WNT3A, IL3, FOSL2, PPARG, MATK, ATP6V0A1, PIK3CB, PIK3CD, BMP6, PIK3CG, WNT1, ATP6V1H, PIK3CA, COL10A1, PXDNL, PXDN, LTBP3,
FN1, IRF8, IL17A, CRTAP, CTSS, MAPK3, TNFRSF1A, LGR4, IKBKB, FGF2, CA3, FERMT1, SMAD2, IFNA1, SMAD3, FDPS, MPL, NOG, SMAD5, DLX5, PTDSS1, FOSB, BMP1, REL, PSMA7,
TAB2, CSF3, TFEC, FGF18, ALB, EMCN, WNT5A, KITLG, FERMT2, LCK, MAFB, MAP2K1, JAG1, ASXL1, ATP6V1B2, MTOR, SH3BP2, TGFB3, TRAF5, TGFB2, HCK, GATA1, SLC4A4, TGFBR1, IL4,
RGS10, CD4, CA14, IFITM5, ABL1, IL10, ESR1, FGF8, ATP6V1C1, PLEK2, FGF10, GJA1, FGF4, FGF3, CLEC5A, VTN, MAP3K7, CXCR4, LTBP2, FGF9, RBPJ, PLEK, FGF7, IL7, ATP6V1E1,
FGF16, SLC4A1, CA1, FGF20, FGF22, AXIN1, FGF6, FGF17, MPIG6B, TMEM53, FGF5, CRP, CD207, CDC42, PLS3, STAT1, OSM, BMP3, VCL, SMAD9, IFNA2, ACVR1, TGFBR2, LEP, SFRP4,
CCDC154, GSK3B, MAPK8, TFE3, LYN, NFATC2, KL, BCAR1, ADAMTS5, CASR, FGFR3, DLX3, LCP2, ATP6V1A, CA5B, CA5A, SMAD4, CALM3, MGP, DKK2, CD40, PXN, KREMEN2, RHOA, GDF5,
CXCL8, TRAF3, CD163, CA8, ALPG, DSPP, JAK1, PECAM1, RAC2, FYN, CA13, CD8A, CALML3, CALML5, MMP14, CALML4, CALML6, FGF13, CD44, INS, EPHB4, MMP3, CCL2, CA7, GRB2,
EFNB2, STAT3, CEBPA, CA6, SLAMF1, BRAF, SEMA3A, EGF, SMAD6, TET2, TRPV5, ALPI, TP53, CD40LG, CREB1, ALPP, IFNA17, CA12, SRSF2, SMURF1, GALNT3, ATP6V0C, ELN, MCOLN1, HCLS1,
EPO, PLXNA1, PTPN11, MX1, BSND, BLNK, JUND, NES, IFNA7, BMPR1A, RAB3D, GGPS1, IFNB1, POSTN, GDF2, CTTN, NDUFS4, IFNA4, BCR, SQSTM1, VAV1, IFNA16, TFEB, AMBN, IFNA21,
IFNA14, IFNA8, DEF8, IFNA5, FBN1, IFNA13, PIK3C3, CKB, IGSF23, IFNA10, IFNA6, TAB1, WWP1, CKMT2, CKMT1B, ENAM, ANO5, CKM, BTK, HEY1, MYC, LEPR, TLR4, SLC34A3, BCL2,
HIF1A, WNT7B, GPNMB, IFNGR2, ITGB1, PPARGC1B, FLT3, FCGR3B, GNAS, ATF4, CD19, CCL3, FCGR3A, HNF4A, HPRT1, ATP6AP2, SEMA6D, RUNX1, BGN, WAS, DKK4, TRAPPC10, THY1, PRKACB, DVL1,
NOTCH2, FGR, CSF3R, CYP27A1, MAF, PRKACG, NTRK1, PRKACA, WIF1, MANEAL, FGFR1, CX3CR1, ENG, IGF2, ADAMTS4, FEN1, PLXNB1, LEF1, USB1, ADIPOQ, NT5E, EDAR, NRAS, ITGAX, TMEM64,
LTBP1, PDGFRA, P3H1, LAMP1, EMD, ATP6V0D1, LOX, ITGA2B, ADAMTS3, EZH2, IL2, SMAD7, MSX1, NOTCH1, CA4, CYP27B1, EDN1, SERPINF1, VCAM1, RSPO2, SH2B3, IL18, MPLKIP, LAMP2, LIF,
TEK, IL13, CLCNKB, SCIN, CCN2, GC, IFNGR1, GLI1, RGS12, SH3PXD2A, HDAC4, MAP2K6, PTK2, FRZB, IL1R1, DNMT3A, TNFSF10, TRPV4, CCR2, EIF2AK3, ASXL2, SDC1, ALYREF, IGFBP2, CCK,
STAT5A, SYT7, AXIN2, PTPN12, CASP3, FASLG, VMA12, PRRX1, STAT5B, AMTN, S1PR2, HCST, PDGFRB, RAG1, CCN3, ROR2, ACVR2A, DCN, BMP5, CBS, SFRP1, GREM1, MAPK14, CAMK4, CHRD,
GATA2, WNT10A, AGPAT2, IL15, GLB1, CD47, COL9A2, RDX, ENTPD2, GREM2, FGFR2, NFKBIB, GSN, WNT5B, BMPR1B, EZR, CCL5, ERCC2, JAK3, CYP24A1, CCND1, CFTR, CCN4, TRAF1, CLCNKA,
TBC1D25, RASGRP2, MSTN, ITGB2, WLS, SGPL1, CD48, SLC9B2, ESRRA, MMP1, ICAM1, FOXO1, VWF, ZBTB40, LTBP4, TSLIG3A, SHH, RABIF, FAM47B, MESD, MYD88, KREMEN1, ANXA5, ERVW-1, GTF2H5,
TWIST2, KRAS, CTSD, NGF, CXCL10, NFIA, SPHK1, SIRPA, IRAK1, TBXAS1, PRG4, GNPTG, EDARADD, TFRC, MEF2C, WNT9A, PPM1A, SOX6, THNSL2, WNT4, H3-3B, SIGLEC1, IL1RN, SLC4A8, RAB44,
PTGS2, DICER1, IFNAR1, BCL6, CTSB, ATG5, SERPINE2, SEC24D, TRPV6, CD200, GAB2, CEP57L1, LMNB1, MMP2, ABCC6, TBCE, CXCL1, POMC, WNT6, JDP2, LDLR, SLC34A1, PHOSPHO1, SCARB2, MYOD1,
ATP6V1F, MSN, EXT1, SLIT1, NKX3-2, MAML2, MAML1, PF4, MYH14, CD38, BMPR2, GPRC6A, RAG2, STIM1, HMGA2, SLC4A5, PTEN, SLC9A3, MSRB2, CPED1, CLCN2, CD86, NLRP3, MPO, EGFR,
ZAP70, SMURF2, CAV1, HEYL, CYLD, CD36, SLC35C1, CA9, CCL4, SCARB1, ANGPT1, CAVIN1, FLNA, FZD9, FCRLB, TYK2, MAP2K3, BANF1, HGF, ACVR1B, BECN1, LRRC8A, LIFR, SLC4A3, NF1,
LAMTOR2, FABP4, DIAPH3, TBC1D2, INPP5D, TPCN2, SATB2, GJA3, CDH2, COL11A2, APOE, FURIN, HBEGF, RSPO1, SIRT1, PLOD2, SLC4A10, CHRDL1, FOXP3, DLL1, LMNA, PSTPIP1, MAML3, EPOR, LTB,
GJC1, PRDM1, TSPEAR, VMA22, CD80, SEMA6C, ARSB, CAMK2G, SLC4A7, TLR2, GJA4, BSCL2, H3C13, H3-5, H3-4, C16orf46, CCR5, SPATA32, CD9, CD33, H3C12, RUBCN, ACP4, NDEL1, SELP,
TSC1, CD5, TIFA, CTSL, POTEF, FLT3LG, BANF2, CTF1, ARF6, GPR4, NRP1, RIN3, CCL20, ATP6V1E2, FBN2, PLCG1, OMD, RSPO3, MSRB3, SPN, EEA1, SOX5, TAF8, FCGR1A, B2M,
FCGR2B, CEBPB, BCL2L1, CCR1, NFIC
